Gene class: Breast - T-cells (cell type enriched in tissue)
Species: Homo sapiens
Database: Human Protein Atlas

Genes (218):
PRF1, RAC2, CYTIP, DENND1C, INPP5D, ZNF80, TRBJ1-1, TRGV8, ZAP70, ITGAL, TVP23A, GZMK, CD48, TMC8, SARDH, TRAC, BTN3A1, TRBC2, FMO1, DEF6, EOMES, APOBEC3G, TMSB15A, LTB, TRAV8-6,
TRAV12-1, PIK3CD, TNFSF13B, ARHGAP15, TRBV9, CD8A, TRBV2, MAP4K1, RUBCNL, TRAV13-1, CD3D, TRBV27, TRBV3-1, ICOS, ATP1B2, C11orf21, CD83, MYO1G, CXCR4, JAML, LIMD2, APOBEC3H, TRAV2, RASGRP1, TRBJ2-3,
ASTL, PLCB2, CCL4, CARD11, GZMM, TRBV7-9, TRAV4, TNF, CTSW, TRBV10-3, TRAV8-3, CAMK4, CD37, CRTAM, TRBV7-2, SP140L, TBC1D10C, CCL5, H4C8, TRBV7-3, RCBTB2, ZNF683, TAGAP, KLRB1, KLRK1,
TRAV9-2, TRBV25-1, ITGA4, DUSP2, CD40LG, TSPAN32, XCL2, PLA2G4C, TRBV29-1, LTA, TRBV5-1, CYFIP2, TMIE, FMNL1, CD96, LCK, TRBV6-5, CD52, ZNF559, MATK, APOBEC3D, CIMAP1B, PTPN7, TRBV4-2, IFIT2,
ARHGAP25, TRBJ2-7, PRKCQ, IL12RB1, CD69, STAT4, TRAV8-2, CD6, TRAV5, TTC16, HEATR9, TRAT1, TRBJ2-5, TRAV12-3, PARP8, IFNG, GZMA, ADAM8, PATL2, PTPN22, CDHR1, UBASH3A, RAB37, GFI1, TNFRSF25,
DOCK10, ITK, KAT2A, PRAM1, TRBV28, CD8B, SAP25, AP4B1, TRAV3, H4C5, LAG3, RUFY4, GPR18, PARP10, THEMIS, ACSL6, CARMIL2, H3C4, TRBV12-4, PLXNC1, CD3E, CARD16, TTC24, SEPTIN1, BTN3A2,
PTPRC, TRAV17, SH2D1A, ETV7, TBX21, TRBV5-6, IL2, TRAV12-2, SEPTIN6, FYB1, CD244, TRGC1, IL2RB, TRBV19, PLCXD2, TRBV4-1, CD28, IL21R, RAET1G, C1QL2, TRBV6-3, LPXN, SLA2, WNT10B, SP140,
KCNMB2, P2RY10, FASLG, CD7, TRAV21, COL22A1, LPAR6, C11orf65, TIGIT, CD247, ITGB7, HASPIN, BTN3A3, SH2D2A, CCL4L2, ACAP1, GRAP2, AOAH, SAMD3, TRGC2, ATG16L2, GBP5, TRBV20-1, NLRC3, NKG7,
TRBC1, TRBJ2-1, IL23R, CLEC4F, TRAV14DV4, TRBV5-4, TRAV16, GZMH, STAMBPL1, RNF166, RASAL3, CD2, CD5, IPCEF1, CST7, ARHGAP9, TNFSF15, GPR174
